axon
Homo sapiens, miEAA, miRPathDB GO Cellular component mature

microRNAs (7):
hsa-miR-423-5p, hsa-miR-487a-3p, hsa-miR-99b-3p, hsa-miR-9-5p, hsa-miR-6825-5p, hsa-miR-222-3p, hsa-miR-7704
